glutamatergic neuron(WBbt:0006829)
Caenorhabditis elegans, WormEnrichr library Anatomic Associations WormBase 2018

Set type: genes associated with an anatomical structure

Genes (111):
acc-1, arr-1, arrd-17, arrd-4, C33A12.4, cam-1, cank-26, ceh-13, ceh-2, ceh-34, che-7, daf-2, daf-25, dcar-1, die-1, dpy-14, dyf-11, dyf-2, dyf-3, eat-4, egl-36, egl-4, egl-43, flp-13, flp-18,
flp-21, glp-1, glr-8, gpa-1, gpa-11, gpa-13, gpa-14, gpa-15, gpa-6, gpc-1, grk-2, grld-1, hda-3, hda-4, hlh-2, ift-81, ins-1, inx-19, inx-3, jbts-14, K07C11.10, kin-29, kqt-3, kvs-1, lin-11,
lite-1, maph-9, mapk-15, mef-2, mir-124, mks-5, mnm-2, mps-1, nhr-79, nlp-15, nlp-3, nphp-1, nphp-4, npr-1, npr-2, nsy-7, ntr-1, ntr-2, ocr-2, octr-1, odr-3, odr-4, odr-8, osm-10, osm-3,
osm-9, peli-1, pkc-1, pnc-1, qui-1, R102.2, rgs-3, selt-1.1, ser-1, ser-3, ser-5, ser-7, sng-1, sra-6, srd-16, srh-10, srh-18, sri-14, sru-38, srv-11, srx-47, srz-1, tax-6, tbb-4, tmc-1,
trpa-1, ttx-7, tub-1, tyra-2, ugt-56, unc-103, unc-42, unc-47, unc-7, unc-8, Y55D5A.1
